# positive regulation of gastrulation

Organism: Homo sapiens
Source: miEAA, miRPathDB GO Biological process mature

microRNAs (1):
- hsa-miR-200a-3p
